Organism: Homo sapiens
Source: Harmonizome dataset GO Biological Process Annotations
Set type: biological process
Association: gene-biological process associations from curated gene annotations
Measurement: association by literature curation

Genes (8):
- CARMIL2 (capping protein regulator and myosin 1 linker 2)
- CD46 (CD46 molecule)
- CTLA4 (cytotoxic T-lymphocyte associated protein 4)
- FOXP3 (forkhead box P3)
- HLA-G (major histocompatibility complex, class I, G)
- IL2 (interleukin 2)
- IRF1 (interferon regulatory factor 1)
- TNFSF4 (TNF superfamily member 4)

Gene set: regulation of regulatory t cell differentiation
Any process that modulates the frequency, rate or extent of differentiation of regulatory T cells. (Gene Ontology, GO_0045589)
Link: http://amigo.geneontology.org/amigo/term/GO:0045589
